microRNA set: PPP3CA
Species: Homo sapiens
Database: miEAA, miRTarBase mature

microRNAs (3):
hsa-miR-30a-5p, hsa-miR-181a-5p, hsa-miR-145-5p
